Disease: KRT1-related nonepidermolytic palmoplantar keratoderma
Species: Mus musculus
Database: Alliance of Genome Resources disease annotations
Description: A nonepidermolytic palmoplantar keratoderma that has material basis in heterozygous mutation in the KRT1 gene on chromosome 12q13.13.
Identifier: DOID:0070550
Synonyms: KRT1-related NEPPK
Parent terms: is a nonepidermolytic palmoplantar keratoderma
Evidence codes: IEA electronic annotation

Associated genes (1):
- Krt1 (keratin 1): implicated via orthology, IEA based on KRT1 (Hsa)
